microRNA set: NONHSAG010645
Species: Homo sapiens
Database: miEAA, NPInter mature

microRNAs (6):
hsa-miR-30b-3p hsa-miR-30d-3p hsa-miR-30e-3p hsa-miR-486-3p hsa-miR-543 hsa-miR-670-5p
